Organism: Homo sapiens
Source: DisGeNET, all sources
Class: Neoplastic Process

Score 0.1 to 0.3 (2):
BRCA1, ERBB2

Score below 0.1, mostly text-mined (160):
TP53, ESR1, PRL, WNT1, CAV1, CTNNB1, TGFA, AKT1, AREG, EGFR, HRAS, IGF1, MYC, PIK3CA, ADIPOQ, CHEK2, PARP1, CCND1, CD151, CST6, FGFR1, JAK2, KRAS, MDM2, NEU1,
NOTCH1, PTGS2, RARA, S100A7, CCL2, SNCG, TAFAZZIN, BECN1, NEURL1, RND1, ACAT1, ALOX5, APC, BCL2, BNIP3, BRCA2, CASP3, CDC25A, CDH1, CDKN1B, CDKN2A, CDKN2B, CEBPD, CCR7, CSF1,
CSK, CCN2, DECR1, DMP1, DNMT1, EGR1, ELANE, ERBB3, ERBB4, EREG, ETV4, FABP5, FLOT2, GATA3, GH1, GLI1, GRB2, BRF1, HGF, UBE2K, HSF1, HSP90AA1, EIF3E, ITGA3, LDLR,
LEP, LIG4, LPA, MAT1A, MST1R, MT-CO2, MUC1, NRAS, OGG1, TNFRSF11B, SERPINE1, PCNA, PIK3CB, PIK3CD, PIK3CG, PPARG, PRLR, PTBP1, PTEN, PTHLH, PTPN11, RPE65, S100A4, SAI1, ATXN1,
ST3GAL1, SIX1, SLC2A1, STAT3, STAT5A, TERT, UBE3A, UVRAG, VEGFA, WAS, RASSF7, HMGA2, NCOA3, IRS4, TNFSF11, TP63, NCOA1, IRS2, TNFRSF11A, IQGAP1, PER2, RNF8, PTTG1, ITM2A, PTGES,
MELK, GAB2, AKT3, PAK4, KAT5, POSTN, PLAC1, CKAP4, WDR5, JMJD6, GNL3, INTS6, SETD2, HUNK, SNX9, LGR4, BCCIP, ZC3HAV1, CBX8, NMRAL1, PREX1, PTBP2, RHBDF1, VTCN1, PALB2,
AIF1L, PPP1R1B, CARD16, TSHZ2, SLC5A8, BCL9L, HCAR2, MIR221, MIR23A, MTCO2P12

Disease: Mammary Tumorigenesis
UMLS: C1512981
